# cellular bud neck septin ring organization

Organism: Saccharomyces cerevisiae S288C
Source: Gene Ontology annotations
Aspect: biological process
Evidence codes: IBA biological aspect of ancestor; IEA electronic annotation; IGI genetic interaction; IMP mutant phenotype; NAS non-traceable author statement

Control of the formation, spatial distribution, and breakdown of a septin ring located at the bud neck.

Genes annotated directly (12):
- DMA1 (ubiquitin-conjugating protein DMA1): involved in, IGI with DMA2 PMID:22570619; IGI with CLA4 PMID:22570619; IEA
- CDC10 (septin CDC10): involved in, NAS PMID:12665577
- DMA2 (ubiquitin-conjugating protein DMA2): involved in, IGI with DMA1 PMID:22570619; IGI with CLA4 PMID:22570619; IEA
- RTS1 (protein phosphatase 2A regulatory subunit RTS1): involved in, IGI with CDC12 PMID:12636916; IMP PMID:12636916
- CDC12 (septin CDC12): involved in, NAS PMID:12665577
- VHS2 (Vhs2p): involved in, IGI with CDC12 PMID:24646733; IGI with SHS1 PMID:24646733; IGI with CDC3 PMID:24646733; IGI with RTS1 PMID:24646733; 1 more
- CDC11 (septin CDC11): involved in, NAS PMID:12665577; IBA
- PKC1 (protein kinase C): involved in, IMP PMID:26179915
- SPR28 (septin SPR28): involved in, IBA
- SHS1 (septin SHS1): involved in, IMP PMID:12636916; NAS PMID:12665577; IBA
- RHO1 (Rho family GTPase RHO1): involved in, IMP PMID:26179915
- CDC3 (septin CDC3): involved in, NAS PMID:12665577

Complexes and other annotated entities (1):
- Septin complex: involved in, NAS PMID:12665577

Identifier: GO:0032186
Synonyms: cellular bud neck septin ring organisation
Parent terms: is a septin ring organization; is a mitotic cell cycle process; part of mitotic cytokinesis; part of cytokinesis, division site positioning
